COMPARTMENTS Curated Protein Localization Evidence Scores
Organism: Homo sapiens
Source: Harmonizome
protein subcellular localization evidence scores by manual literature curation

## polar microtubule
Any of the spindle microtubules that come from each pole and overlap at the spindle midzone. This interdigitating structure consisting of antiparallel microtubules is responsible for pushing the poles of the spindle apart. (Gene Ontology, GO_0005827)
Genes: KLHL21, KLHL22, TUBG1, CUL3, TUBGCP3

## mature chylomicron
A chylomicron that contains apolipoprotein C2 (APOC2), a cofactor for lipoprotein lipase (LPL) activity, and has a mean diameter of 500 nm and density of 0.95g/ml. Mature chylomicron particles transport exogenous (dietary) lipids from the intestines to other body tissues, via the blood and lymph. (Gene Ontology, GO_0034359)
Genes: APOB

## cuticular plate
A dense network of actin filaments found beneath the apical cell surface of hair cells, and into which stereocilia are inserted. (Gene Ontology, GO_0032437)
Genes: SPTA1, KNCN, SPTAN1

## microspike
A dynamic, actin-rich projection extending from the surface of a migrating animal cell. (Gene Ontology, GO_0044393)
Genes: PROM2, EZR

## bleb
A cell extension characterized by rapid formation, rounded shape, and scarcity of organelles within the protrusions. (Gene Ontology, GO_0032059)
Genes: FHOD1, SDF4, FMNL1, PANX1, P2RX7, TPM1

## chylomicron remnant
A lipoprotein particle that is derived from a mature chylomicron particle by the removal of triglycerides from the chylomicron core by lipoprotein lipase and the subsequent loss of surface components. It characteristically contains apolipoprotein E (APOE) and is cleared from the blood by the liver. (Gene Ontology, GO_0034360)
Genes: APOB

## perinucleolar chromocenter
A chromocenter adjacent to the nucleolus. (Gene Ontology, GO_0010370)
Genes: TINF2

## transverse filament
A structural unit of the synaptonemal complex that spans the regions between the lateral elements and connects them. (Gene Ontology, GO_0000802)
Genes: STAG3, SYCP1

## u4/u6 snrnp
A ribonucleoprotein complex that contains base-paired U4 and U6 small nuclear RNAs. (Gene Ontology, GO_0071001)
Genes: PPIH, PRPF4, PRPF6

## c-fiber
The axon of a dorsal root ganglion cell that are responsive to pain and temperature. C-fibers are small in diameter (0.2-1.5 um) and unmyelinated. (Gene Ontology, GO_0044299)
Genes: PRPH, SCN11A, SCN10A

## radial spoke
Protein complex that links the outer microtubule doublet of the ciliary or flagellum axoneme with the sheath that surrounds the central pair of microtubules. Composed of a stalk that attaches to each doublet microtubule and a globular structure (spoke head) that projects toward the central pair of microtubules. (Gene Ontology, GO_0001534)
Genes: RSPH4A

## endolysosome lumen
The volume enclosed by the membrane of an endolysosome. An endolysosome is a transient hybrid organelle formed by fusion of a late endosome with a lysosome. (Gene Ontology, GO_0036021)
Genes: CTSK, CTSL, CTSB, CTSS

## fibrillar center
A structure found most metazoan nucleoli, but not usually found in lower eukaryotes; surrounded by the dense fibrillar component; the zone of transcription from multiple copies of the pre-rRNA genes is in the border region between these two structures. (Gene Ontology, GO_0001650)
Genes: EIF3L, UBE2I

## sperm annulus
The ring-like, filamentous structure located at the distal end of the midpiece of the sperm flagellum; the annulus is thought to form a diffusion barrier between the midpiece and the principal piece and serve as a stabilizing structure for tail rigidity. (Gene Ontology, GO_0097227)
Genes: SEPTIN12, SEPTIN4

## u2 snrnp
A ribonucleoprotein complex that contains small nuclear RNA U2. (Gene Ontology, GO_0005686)
Genes: PHF5A, SNRPN, SNRPB2, SNRPA1

## astral microtubule
Any of the spindle microtubules that radiate in all directions from the spindle poles and are thought to contribute to the forces that separate the poles and position them in relation to the rest of the cell. (Gene Ontology, GO_0000235)
Genes: PAFAH1B1, KIF18B, MAP9

## manchette
A conical shaped array of microtubules that completely covers the nucleus of a spermatid, thought to be involved in sperm head elongation. (Gene Ontology, GO_0002177)
Genes: SPMIP6, PPP1R42, SPEF2

## perineuronal net
A dense extracellular matrix (ECM) structure that forms around many neuronal cell bodies and dendrites late in development and is responsible for synaptic stabilization in the adult brain. (Gene Ontology, GO_0072534)
Genes: TNR, PTPRZ1

## parallel fiber
A parallel fiber results from the bifurcation of a cerebellar granule cell axon in the molecular layer into two diametrically opposed branches, that are oriented parallel to the long axis of the folium. (Gene Ontology, GO_1990032)
Genes: DAB2IP

## macropinocytic cup
A cell projection that forms at the site of macropinocytosis, a form of endocytosis that results in the uptake of relatively large amounts of extracellular fluid. The macropinocytic cup membrane selectively excludes certain proteins, such as H36 or PM4C4 in Dictyostelium, and the underlying cytoskeleton is enriched in F-actin and coronin. (Gene Ontology, GO_0070685)
Genes: SNX5

## neurofibrillary tangle
Intracellular knot or clump of neurofibrils seen in the cerebral cortex in Alzheimer's disease. (BRENDA Tissue and Enzyme Source Ontology, BTO_0000936)
Genes: NEFM, NEFH, CLU, PICALM

## cytoskeletal calyx
A large cytoskeletal structure located at the posterior end of the perinuclear theca of a mammalian sperm head. The nucleus is tightly associated with the calyx, which contains calicin and basic cylicin proteins. (Gene Ontology, GO_0033150)
Genes: CCIN, CYLC1, CYLC2

## u6 snrnp
A ribonucleoprotein complex that contains small nuclear RNA U6. (Gene Ontology, GO_0005688)
Genes: LSM4

## apoptosome
A multisubunit protein complex involved in the signaling phase of the apoptotic process. In mammals it is typically composed of seven Apaf-1 subunits bound to cytochrome c and caspase-9. A similar complex to promote apoptosis is formed from homologous gene products in other eukaryotic organisms. (Gene Ontology, GO_0043293)
Genes: APAF1, CASP9, UACA

## virion
The complete fully infectious extracellular virus particle. (Gene Ontology, GO_0019012)
Genes: ERV3-1, ERVFRD-1, ERVW-1

## male pronucleus
The pronucleus originating from the spermatozoa that was involved in fertilization. (Gene Ontology, GO_0001940)
Genes: CBX1, TET3, CCNA2, RIF1, TBP

## fhf complex
A protein complex that is composed of AKTIP/FTS, FAM160A2/p107FHIP, and one or more members of the Hook family of proteins, HOOK1, HOOK2, and HOOK3. The complex is thought to promote vesicle trafficking and/or fusion, and associates with the homotypic vesicular sorting complex (the HOPS complex). (Gene Ontology, GO_0070695)
Genes: HOOK2, HOOK3, HOOK1, FHIP1B, AKTIP

## tfiik complex
A transcription factor complex that forms part of the holo TFIIH complex. In Saccharomyces/human, TFIIK contains Ccl1p/Cyclin H, Tfb3p/MAT1 and Kin2p/CDK7. (Gene Ontology, GO_0070985)
Genes: CCNH

## synaptobrevin 2-snap-25-syntaxin-3-complexin complex
A SNARE complex that contains synaptobrevin 2 (VAMP2), SNAP-25, syntaxin 3, and a complexin (or orthologs thereof). (Gene Ontology, GO_0070554)
Genes: CPLX2, CPLX1

## angiogenin-pri complex
A stable heterodimer of angiogenin and placental ribonuclease inhibitor; interaction between angiogenin and PRI prevents angiogenin binding to its receptor to stimulate angiogenesis. (Gene Ontology, GO_0032311)
Genes: ANG, RNH1

